cardiac atrium morphogenesis
Homo sapiens, Harmonizome dataset GO Biological Process Annotations 2025

The process in which the cardiac atrium is generated and organized. A cardiac atrium receives blood from a vein and pumps it to a cardiac ventricle. (Gene Ontology, GO_0003209)

Link: http://amigo.geneontology.org/amigo/term/GO:0003209
Set type: biological process
Association: gene-biological process associations from curated gene annotations
Measurement: association by literature curation

Genes (19):
BMP10, BMP2, BMPR2, DLL4, ENG, GATA4, HEY2, ISL1, MESP1, MYH6, NKX2-5, NOG, NOTCH1, NOTCH2, PROX1, SHOX2, TBX20, TGFB2, ZFPM1
